Organism: Homo sapiens
Source: Enrichr library Rummagene transcription factors
Set type: gene sets mined from supplementary tables of open-access papers
Resource: https://rummagene.com/

Genes (214):
ABLIM3, ADRA2A, AFF1, ANKZF1, ANO2, ANO5, ANO6, APOL1, APOL2, APOL6, ARG2, ARHGAP6, ARHGEF19, ARSB, ASPHD2, ATAT1, ATF3, ATP6V0C, BAIAP2, BATF2, BCL7A, BHLHE41, C1QTNF6, C2, CA11,
CALCOCO2, CALD1, CARM1, CASP1, CAV2, CCDC146, CCRL2, CD19, CD274, CD79B, CD9, CDC14B, CDC14C, CDKN1A, CEP164, CEP250, CIRBP, CMTM5, COBL, COL13A1, COQ10A, CREB3L4, CREG1, CROCC, CTDSPL,
CTSA, CXCL5, CXCL6, CXXC5, DCAF4, DCAF4L1, DCAF4L2, DCAF6, DCUN1D3, DDX51, DDX55, DNALI1, DNM3, DRAM1, DRC8, DTX3L, DYNC1I1, EBF1, ENDOD1, ERLIN1, EZH1, FANCE, FBXO6, FCRLA, FGFBP3,
FGL2, FLVCR2, FRMD3, FUT4, GADD45B, GARIN5A, GAS6, GBP1, GBP2, GBP3, GEMIN6, GNG11, GPATCH4, GPX1, GRB7, GRHL1, GUK1, HDAC4, ICAM1, ID3, IFI35, IFIT3, IFITM1, IFITM3, IL15,
IL24, ILK, IRF1, ITGA2B, ITGB5, JAK2, KLHDC7B, KLHDC8A, KREMEN1, LACTB, LAP3, LCP2, LHFPL2, LMNB1, LPCAT2, LRRC14, LTBP1, LYPD5, LYSMD2, MAX, MC1R, MGLL, MITF, MMP11, MTHFD2,
MXRA8, N4BP3, NAB2, NLRC5, NUB1, NUCB1, NXPH4, OXTR, P2RX7, PC, PDE3A, PEAR1, PGRMC1, PIM1, PLEK, PLEKHG5, POLB, POLR3B, POU2AF1, PPM1J, PRDM1, PRDX6, PRKAR2B, PRKG1, PRLR,
PRR11, PRRG4, PSME2, RAB20, RAB4A, RASD1, RCN1, RHBDF2, RIPK2, RRS1, RTP4, SAMD14, SCD, SDC2, SDC3, SEL1L3, SENP3, SERPINE1, SH3BGRL2, SIN3B, SLC1A3, SLC20A1, SLC26A8, SMTNL1, SNX22,
SOCS1, SPG7, SPPL2A, STAT2, STON2, SUCNR1, SUPV3L1, SURF6, SUSD1, SYNPO, SYTL4, TBX6, TCN2, TGIF1, TGM2, TMEM158, TMEM40, TMEM51, TNFSF4, TPM4, TRAFD1, TRIM21, TSC22D1, TSPAN9, TTC7B,
TTC9, TUBA1C, TUBB1, UBTF, VAMP2, VAMP5, VCL, VRK2, WFS1, XK, ZNF324, ZNF324B, ZNF395, ZSCAN2

Gene list: PMC7902901-Table 12.xlsx-MITF-Unnamed 7 MITF
Study: PMC7902901
